regulation of skeletal muscle contraction via regulation of action potential
Rattus norvegicus, Gene Ontology annotations

Any process that modulates the frequency, rate or extent of skeletal muscle contraction by depolarization of muscle membrane and ionic fluxes.

Identifier: GO:0014861
Parent terms: is a regulation of skeletal muscle contraction; is a regulation of action potential
Regulates: regulates regulation of skeletal muscle contraction by action potential
Aspect: biological process
Evidence codes: IEA electronic annotation; ISO sequence orthology

Genes annotated directly (1):
- Kcnj2 (potassium inwardly-rectifying channel, subfamily J, member 2): involved in, IEA; ISO
